Organism: Rattus norvegicus
Source: miEAA, miRBase Seed family mature

microRNAs (1):
rno-miR-3544

microRNA set: ACUCCUG
